Organism: Homo sapiens
Source: ChEA3 tissue library, breast
Content: genes co-expressed with the factor in samples of this tissue

Co-expressed genes (300):
GATAD2B, RP11-157L3.6, LIPF, ARHGAP21, CTC-260E6.7, CASP2, ROPN1, THAP5P1, MAML2, LRP6, RP11-138C24.2, MTRNR2L8, COX5BP2, H1-1, RP11-759L5.2, MTRNR2L6, RAPH1, ATP5F1BP1, HSPA8P14, SMARCC1, ZNF521, ETV6, SCAF4, WNK1, NCOA6,
IL12RB2, ECRG4, NHSL1, NDUFA5P2, ACTG1P21, HIVEP1, VANGL2, UBAP2L, GAPDHP46, NFIX, ZNF462, ROPN1B, ZFHX4, PRICKLE1, HAPLN1, KIAA1671, RPL10L, APBA1, C1orf198, ATF7, FNDC3B, PCDHGC4, RP11-416L21.2, TCF7L2, RPL29P24,
PRELP, CTTNBP2NL, TAFA3, ERC1, ANKRD17, MTMR12, TRIM2, UBN2, BMPR2, NFIB, TULP3, GORASP2, RP11-352B15.5, CCNI, FOXJ2, CH507-254M2.6, CALU, TULP4, WASL, DLX5, TET1, EP300, SFT2D2, UBAP2, MED14,
NPM1P8, RP11-571E6.1, BICRAL, SERTAD2, SLC2A3P1, WWTR1, GAPDHP63, EFCAB14, PRR14L, SERTAD4, ETV3, ZDHHC9, RCAN3, RP11-927P21.12, KPNA4, TMEM214, SOX10, PUM1, VXN, BTBD3, ACTBP11, DOK5, MTRNR2L2, IRF2BP2, ATXN7L1,
USP24, PRRC2C, NOL4L, FXYD6, RP11-598P20.3, RNMT, LATS1, MEF2A, SGCE, DDI2, NRP2, NUP214, CTB-10G5.1, ESYT2, PRDM2, MKLN1, MPZL1, CTC-432M15.3, COX6CP13, ARHGEF11, SLC25A44, RP11-427P5.2, SRCAP, KIAA1549, MTRNR2L13,
MLLT10, ATF7IP, TJP1, RP4-803A2.1, ZNF532, TP53BP2, PLEKHG1, ZNF318, ZNF518B, RP11-491H9.4, S100A1, CRYAB, USF3, MBNL2, RP11-803B1.2, SMARCA2, SOX9, HIPK2, RNF152, ASH1L, ARF1, HGSNAT, CREBBP, ZCCHC14, RNF38,
GPBP1L1, ACTG2, MARF1, GAL3ST4, AP000662.9, ASXL2, COBL, CNOT4, RP11-1113L8.6, FLT1P1, NFAT5, FAM222B, FOXJ3, ANKS1A, PHC1P1, WASF4P, RPL17P46, PPP1R9A, OSBPL1A, PFN1P10, ZMYM4, UBQLN2, GAPDHP33, PMP22, ZNF93,
MFGE8, CHRM3, MTCL2, REPS1, PCYOX1, ZNF384, MAGED1, INPP5F, NF1, SLC31A1, AFF2, USO1, MTRNR2L10, AC003989.4, TRPS1, HUWE1, RASD2, RNF24, ESRP1, CASK, WASF2, MRTFB, SEC24D, SEC31A, GNAI2P1,
CDK6, ZFR, ZMIZ1, TCF20, SELENON, KMT2E, YLPM1, ARHGEF9, ZNF460, HNRNPUL1, AC090960.1, LRRN1, CLMN, WNK3, KIAA1217, PPP2R3A, COL2A1, PHACTR4, BCORL1, FKBP1AP2, PRKAR1AP1, ZNHIT6, MUC15, DCAKD, EIF4EBP2,
LPP, MOXD1, MACF1, NFYA, STK35, YTHDF3, LRRC8C, CYP7B1, QSER1, FDCSP, RAD51B, RNF111, HSPE1P28, SPEN, KMT2A, CDK2AP1, RP11-927P21.6, SRRM1, DSC2, PLEKHB1, ZNF469, SWAP70, SH3PXD2B, FNDC1, RPS29P22,
ITGB1P1, SEC61A2, PTAR1, ZNF507, RAB7A, RASAL2, PCDHB6, CTNND1, PATL1, POM121, RP11-762I7.5, MUC5B, CSNK2A2, RBM33, NCOA2, SPTBN1, INO80D, NCKAP5, ATF6, LEMD1, POGZ, GPR12, KDELR3, CHST4, PHF21A,
DLGAP1, NCOA1, POM121C, NIPBL, SCDP1, MAP2, ZFP36L1, LAGE3P1, BNIP3P27, HCFC1, BBS9, KIAA1549L, SCUBE3, RP11-274B21.1, LSM12P1, TTLL4, HORMAD1, BX842568.2, MAP4, TENT4A, CDC42BPA, GPRC5B, GFPT1, KPNA6, ERP27

Transcription factor: CREB3L2 (cAMP responsive element binding protein 3 like 2)
